Organism: Xenopus laevis
Source: Alliance of Genome Resources disease annotations
Evidence codes: IEA electronic annotation

Associated genes (2):
- col1a1.S (collagen, type I, alpha 1 S homeolog): implicated via orthology, IEA based on COL1A1 (Hsa)
- col1a1.L (collagen, type I, alpha 1 L homeolog): implicated via orthology, IEA based on COL1A1 (Hsa)

Further genes annotated to more specific terms (1):
- tbce.L (tubulin folding cofactor E L homeolog)

Disease: Caffey disease
A bone inflammation disease that causes bone changes, soft tissue swelling and irritability in infants. The disease has been associated with COL1A1 gene. It has symptom soft-tissue swelling, has symptom bone lesions, and has symptom irritability.
Identifier: DOID:4257
Synonyms: Caffey De Toni Silvermann Syndrome; congenital cortical hyperostoses; cortical congenital hyperostosis; Familial Caffey's Disease; Familial Caffey Disease; Familial Caffeys Disease
Parent terms: is a hyperostosis; is a osteochondrodysplasia; is a bone inflammation disease; is a Infant, Newborn, Diseases
Child terms with annotated genes: Kenny-Caffey syndrome (1)
